Organism: Bos taurus
Source: Gene Ontology annotations
Aspect: biological process
Evidence codes: IBA biological aspect of ancestor; IEA electronic annotation

Genes annotated directly (1):
- NOA1A (nitric oxide associated 1 A): involved in, IBA; IEA

Genes annotated directly: involved in, IEA (5):
ERAL1 METTL17 METTL15 MCAT RBFA

GO term: mitochondrial small ribosomal subunit assembly
The aggregation, arrangement and bonding together of a set of components to form a mitochondrial small ribosomal subunit.
Identifier: GO:0180026
Parent terms: is a ribosomal small subunit assembly; part of mitochondrial ribosome assembly
